Organism: Xenopus laevis
Source: Alliance of Genome Resources disease annotations
Evidence codes: IEA electronic annotation

Associated genes (10):
- ada2.L (adenosine deaminase 2 L homeolog): implicated via orthology, IEA based on ADA2 (Hsa)
- ada2.S (adenosine deaminase 2 S homeolog): implicated via orthology, IEA based on ADA2 (Hsa)
- fgf2.L (fibroblast growth factor 2 L homeolog): marker via orthology, IEA based on FGF2 (Hsa)
- fgf2.S (fibroblast growth factor 2 S homeolog): marker via orthology, IEA based on FGF2 (Hsa)
- gdnf.L (glial cell derived neurotrophic factor L homeolog): marker via orthology, IEA based on GDNF (Hsa)
- gdnf.S (glial cell derived neurotrophic factor S homeolog): marker via orthology, IEA based on GDNF (Hsa)
- gfra1.L (GDNF family receptor alpha 1 L homeolog): marker via orthology, IEA based on GFRA1 (Hsa)
- gfra1.S (GDNF family receptor alpha 1 S homeolog): marker via orthology, IEA based on GFRA1 (Hsa)
- vegfa.L (vascular endothelial growth factor A L homeolog): marker via orthology, IEA based on VEGFA (Hsa)
- vegfa.S (vascular endothelial growth factor A S homeolog): marker via orthology, IEA based on VEGFA (Hsa)

Disease: polyarteritis nodosa
A vasculitis that is characterized by necrotizing inflammation of medium or small arteries.
Identifier: DOID:9810
Synonyms: essential polyarteritis; necrotizing arteritis; periarteritis nodosa
Parent terms: is a Arteritis; is a Systemic Vasculitis; is a vascular skin disease
